Curated Gene Ontology annotations of one organism
Evidence codes: ISS sequence or structural similarity

protein heterodimerization activity (molecular function, GO:0046982)
- Q5IAT1 (Glycoprotein hormones alpha chain): enables, ISS
- Q5IAT0 (Glycoprotein hormones alpha chain): enables, ISS
- Q5I9C7 (Glycoprotein hormones alpha chain): enables, ISS
- Q5IAS9 (Glycoprotein hormones alpha chain): enables, ISS

Organism: Carassius auratus x Cyprinus carpio x Carassius cuvieri
